# vacuolar transport: decreased

Organism: Saccharomyces cerevisiae S288C
Source: Saccharomyces Genome Database phenotype annotations

Transport of proteins into the vacuole.

Genes whose perturbation gives this phenotype (44):
- VTI1 (v-SNARE protein VTI1): repressible, classical genetics, glucose medium (repressing conditions) PMID:9199167
- FAB1 (1-phosphatidylinositol-3-phosphate 5-kinase): conditional, classical genetics, permissive temperature (26°C), missorted, accumulating in the outer vacuole membrane with some residual lumenal staining PMID:12795693
- UME1 (Ume1p): null, classical genetics, decreased recycling of plasma membrane proteins PMID:34830359
- ATG4 (cysteine protease ATG4): reduction of function, classical genetics, pro-aminopeptidase I (API) accumulates in cytoplasm PMID:8663607
- CTI6 (Cti6p): null, classical genetics, decreased recycling of plasma membrane proteins PMID:34830359
- ATG8 (ubiquitin-like protein ATG8): reduction of function, classical genetics, pro-aminopeptidase I (API) accumulates in cytoplasm PMID:7593182; reduction of function, classical genetics, pro-aminopeptidase I (API) accumulates in cytoplasm PMID:8663607
- STP22 (ubiquitin-binding ESCRT-I subunit protein STP22): repressible, classical genetics, early stationary phase, generation of free GFP from pre-existing GFP-Pho8 is blocked due to defective internalization in ear PMID:34088313; null, classical genetics, significant reduction in the diffusion of Tgl1p into the vacuolar lumen; suggests that ESCRT-I is in PMID:41108721
- APL2 (Apl2p): reduction of function, classical genetics PMID:17003107
- ATG16 (Atg16p): reduction of function, classical genetics, pro-aminopeptidase I (API) accumulates in cytoplasm PMID:8663607
- ERG6 (sterol 24-C-methyltransferase): reduction of function, classical genetics PMID:8844145
- SNF7 (ESCRT-III subunit protein SNF7): null, classical genetics, significant reduction in the diffusion of Tgl1p into the vacuolar lumen; suggests that ESCRT-III is  PMID:41108721
- VPS34 (phosphatidylinositol 3-kinase VPS34): conditional, classical genetics, permissive temperature (24°C), missort CPY, resulting in secretion rather than vacuolar delivery PMID:7929582; conditional, classical genetics, permissive temperature (30°C), defective in the degradation of internalized alpha factor PMID:7929582; null, classical genetics, sorting defect increases the secretion of p2CPY precursor PMID:8385367; 3 more
- ATG3 (Atg3p): reduction of function, classical genetics, pro-aminopeptidase I (API) accumulates in cytoplasm PMID:8663607
- APL4 (AP-1 complex subunit gamma): reduction of function, classical genetics PMID:17003107
- LDB19 (Ldb19p): overexpression, classical genetics, Cps1p is mis-sorted rather than being delivered to the vacuole via the MVB-sorting pathway PMID:31956026; overexpression, classical genetics, minor defects in the sorting of Cps1p; some becomes mis-sorted rather than being delivered to the va PMID:31956026
- VPS55 (Vps55p): null, classical genetics PMID:12006663
- VPS36 (ESCRT-II subunit protein VPS36): null, classical genetics, significant reduction in the diffusion of Tgl1p into the vacuolar lumen; suggests that ESCRT-II is i PMID:41108721
- STB2 (Stb2p): null, classical genetics, decreased recycling of plasma membrane proteins PMID:34830359
- SIN3 (transcriptional regulator SIN3): null, classical genetics, decreased recycling of plasma membrane proteins PMID:34830359
- DOP1 (Dop1p): repressible, classical genetics, sorting of CPY to the vacuole is partially impaired PMID:30981741
- VPS68 (Vps68p): null, homozygous diploid, systematic mutation set PMID:12134085
- ATG9 (autophagy protein ATG9): reduction of function, classical genetics, pro-aminopeptidase I (API) accumulates in cytoplasm PMID:7593182; reduction of function, classical genetics, pro-aminopeptidase I (API) accumulates in cytoplasm PMID:8663607
- COG8 (Golgi transport complex subunit COG8): reduction of function, classical genetics PMID:20861302
- AVT1 (Avt1p): null, classical genetics, assessed amount of proline in vacuole 2 hrs after 50 mM proline addition PMID:27246536
- DEP1 (Rpd3L histone deacetylase complex subunit DEP1): null, classical genetics, decreased recycling of plasma membrane proteins PMID:34830359
- RPD3 (histone deacetylase RPD3): null, classical genetics, decreased recycling of plasma membrane proteins PMID:34830359
- HOS2 (histone deacetylase HOS2): null, classical genetics, decreased recycling of plasma membrane proteins PMID:34830359
- ATG11 (autophagy protein ATG11): reduction of function, classical genetics, pro-aminopeptidase I (API) accumulates in cytoplasm PMID:8663607
- NEO1 (aminophospholipid-translocating P4-type ATPase NEO1): repressible, classical genetics, sorting of CPY to the vacuole is partially impaired PMID:30981741
- YPT6 (Rab family GTPase YPT6): null, classical genetics, nitrogen starvation | elevated temperature (37°C), transport to the vacuole is defective; Atg8p becomes mislocalized PMID:27462928
- SAP30 (Sap30p): null, classical genetics, decreased recycling of plasma membrane proteins PMID:34830359
- PIK1 (1-phosphatidylinositol 4-kinase): conditional, classical genetics, elevated temperature (37°C), partial maturation defect PMID:10930462; null, classical genetics, decreased recycling of plasma membrane proteins PMID:34830359
- TRS130 (transport protein particle complex II subunit TRS130): conditional, classical genetics, elevated temperature (37°C), pro-aminopeptidase I (Ape1) accumulates in cytoplasm PMID:23078654
- ATG1 (serine/threonine protein kinase ATG1): reduction of function, classical genetics, pro-aminopeptidase I (API) accumulates in cytoplasm PMID:8663607
- PHO23 (Pho23p): null, classical genetics, decreased recycling of plasma membrane proteins PMID:34830359
- UME6 (DNA-binding transcriptional regulator UME6): null, classical genetics, decreased recycling of plasma membrane proteins PMID:34830359
- VPS4 (AAA family ATPase VPS4): conditional, classical genetics, permissive temperature (24°C), missort CPY, resulting in secretion rather than vacuolar delivery PMID:7929582; conditional, classical genetics, permissive temperature (30°C), defective in the degradation of internalized alpha factor PMID:7929582; null, classical genetics PMID:11329380; 3 more
- ARL1 (Arf family GTPase ARL1): null, classical genetics, nitrogen starvation | elevated temperature (37°C), transport to the vacuole is defective; Atg8p becomes mislocalized PMID:27462928
- HUA1 (Hua1p): overexpression, classical genetics, Cps1p is mis-sorted rather than being delivered to the vacuole via the MVB-sorting pathway PMID:31956026; overexpression, classical genetics, Gap1p is mis-sorted rather than being delivered to the vacuole via the MVB-sorting pathway PMID:31956026; overexpression, classical genetics, strongly defective in sorting Sna3p, via the MVB pathway, to the vacuole PMID:31956026
- AVT7 (Avt7p): null, classical genetics, assessed amount of proline in vacuole 2 hrs after 50 mM proline addition PMID:27246536
- ATG14 (Atg14p): reduction of function, classical genetics, pro-aminopeptidase I (API) accumulates in cytoplasm PMID:8663607
- CCZ1 (Ccz1p): null, classical genetics, large increase in CPY secretion rather than vacuolar delivery, indicative of defective Golgi-to-vacu PMID:11069774
- HSE1 (ESCRT-0 subunit protein HSE1): reduction of function, classical genetics, Cps1p accumulates on the limiting vacuolar membrane rather than being delivered to the vacuolar lume PMID:31956026
- ATG7 (Atg7p): reduction of function, classical genetics, pro-aminopeptidase I (API) accumulates in cytoplasm PMID:7593182; reduction of function, classical genetics, pro-aminopeptidase I (API) accumulates in cytoplasm PMID:8663607

Child terms with annotated genes: vacuolar transport: decreased (sirolimus) (2)
